GO term: positive regulation of mammary gland epithelial cell proliferation
Species: Bos taurus
Database: Gene Ontology annotations
Description: Any process that activates or increases the rate or extent of mammary gland epithelial cell proliferation.
Identifier: GO:0033601
Synonyms: up regulation of mammary gland epithelial cell proliferation; up-regulation of mammary gland epithelial cell proliferation; upregulation of mammary gland epithelial cell proliferation
Parent terms: is a regulation of mammary gland epithelial cell proliferation; is a positive regulation of epithelial cell proliferation; is a positive regulation of developmental process; is a positive regulation of multicellular organismal process
Regulates: positively regulates mammary gland epithelial cell proliferation
Aspect: biological process
Evidence codes: IDA direct assay; IEA electronic annotation; IMP mutant phenotype

Genes annotated directly (5):
- RTN4 (reticulon 4): involved in, IEA
- INS (insulin): involved in, IDA PMID:24731625
- RREB1 (ras responsive element binding protein 1): involved in, IEA
- TGFB1 (transforming growth factor beta 1): involved in, IMP (happens during mammary gland involution) PMID:22118091
- ZNF703 (zinc finger protein 703): involved in, IEA
